Organism: Homo sapiens
Source: Harmonizome dataset GO Biological Process Annotations 2023
Set type: biological process
Association: gene-biological process associations from curated gene annotations
Measurement: association by literature curation

Genes (10):
- NKX2-5 (NK2 homeobox 5)
- TBX5 (T-box transcription factor 5)
- WNT3A (Wnt family member 3A)
- MYOCD (myocardin)
- EFNB2 (ephrin B2)
- TGFB1 (transforming growth factor beta 1)
- GPER1 (G protein-coupled estrogen receptor 1)
- DHX36 (DEAH-box helicase 36)
- TGFB2 (transforming growth factor beta 2)
- MEF2C (myocyte enhancer factor 2C)

Gene list: positive regulation of cardiocyte differentiation
Link: http://amigo.geneontology.org/amigo/term/GO_1905209
